# L-ornithine transaminase activity

Organism: Rattus norvegicus
Source: Gene Ontology annotations
Aspect: molecular function
Evidence codes: IBA biological aspect of ancestor; IEA electronic annotation; ISO sequence orthology; ISS sequence or structural similarity

Catalysis of the reaction: a 2-oxocarboxylate + L-ornithine = L-glutamate 5-semialdehyde + an L-alpha-amino acid.

Genes annotated directly (1):
- Oat (ornithine aminotransferase): enables, IEA; ISS; IBA; ISO

Identifier: GO:0004587
Synonyms: ornithine aminotransferase activity; ornithine-oxo-acid aminotransferase activity
Parent terms: is a transaminase activity
